# mitotic telomere maintenance via semi-conservative replication

Organism: Rattus norvegicus
Source: Gene Ontology annotations
Aspect: biological process
Evidence codes: IEA electronic annotation; ISO sequence orthology

Any telomere maintenance via semi-conservative replication that is involved in mitotic cell cycle.

Genes annotated directly (2):
- Pcna (proliferating cell nuclear antigen): involved in, IEA; ISO
- Rtel1 (regulator of telomere elongation helicase 1): involved in, IEA; ISO

Identifier: GO:1902990
Parent terms: is a telomere maintenance via semi-conservative replication; is a mitotic cell cycle process
